apoptotic process involved in luteolysis
Rattus norvegicus, Gene Ontology annotations

The apoptotic process that contributes to luteolysis.

Identifier: GO:0061364
Synonyms: structural luteolysis
Parent terms: is a apoptotic process involved in development; part of luteolysis
Aspect: biological process
Evidence codes: ISO sequence orthology

Genes annotated directly (3):
- Robo2 (roundabout guidance receptor 2): involved in, ISO
- Slit2 (slit guidance ligand 2): involved in, ISO
- Slit3 (slit guidance ligand 3): involved in, ISO
